Organism: Homo sapiens
Source: Human Phenotype Ontology gene annotations

Genes with this phenotype in their diseases (7):
- ARMC5 (armadillo repeat containing 5): Cushing syndrome due to bilateral macronodular adrenocortical disease (ORPHA:189427, very rare)
- CDKN1B (cyclin dependent kinase inhibitor 1B): Multiple endocrine neoplasia type 4 (ORPHA:276152, frequent)
- DNMT3A (DNA methyltransferase 3 alpha): Tatton-Brown-Rahman syndrome (ORPHA:404443, very rare)
- GNAS (GNAS complex locus): Cushing syndrome due to bilateral macronodular adrenocortical disease (ORPHA:189427, very rare)
- KDM1A (lysine demethylase 1A): Cushing syndrome due to bilateral macronodular adrenocortical disease (ORPHA:189427, very rare)
- MEN1 (menin 1): Insulinoma (ORPHA:97279, occasional)
- YY1 (YY1 transcription factor): Insulinoma (ORPHA:97279, occasional)

Further genes annotated to more specific terms (29):
- APC (APC regulator of Wnt signaling pathway)
- PRKAR1A (protein kinase cAMP-dependent type I regulatory subunit alpha)
- SLC25A11 (solute carrier family 25 member 11)
- LMNA (lamin A/C)
- MAX (MYC associated transcriptional regulator X)
- KIF1B (kinesin family member 1B)
- GCGR (glucagon receptor)
- DLST (dihydrolipoamide S-succinyltransferase)
- TMEM127 (transmembrane protein 127)
- ATRX (ATRX chromatin remodeler)
- KCNJ11 (potassium inwardly rectifying channel subfamily J member 11)
- TSC1 (TSC complex subunit 1)
- MDH2 (malate dehydrogenase 2)
- IFNG (interferon gamma)
- CCND1 (cyclin D1)
- SDHB (succinate dehydrogenase complex iron sulfur subunit B)
- MAFA (MAF bZIP transcription factor A)
- NF1 (neurofibromin 1)
- FH (fumarate hydratase)
- RET (ret proto-oncogene)
- VHL (von Hippel-Lindau tumor suppressor)
- SDHAF2 (succinate dehydrogenase complex assembly factor 2)
- SDHA (succinate dehydrogenase complex flavoprotein subunit A)
- TSC2 (TSC complex subunit 2)
- SDHD (succinate dehydrogenase complex subunit D)
- CDKN2B (cyclin dependent kinase inhibitor 2B)
- SDHC (succinate dehydrogenase complex subunit C)
- HRAS (HRas proto-oncogene, GTPase)
- EPAS1 (endothelial PAS domain protein 1)

Phenotype: Neuroendocrine neoplasm
A tumor that originates from a neuroendocrine cell.
Identifier: HP:0100634
Synonyms: Neuroendocrine neoplasia
Parent terms: is a Neoplasm of the peripheral nervous system; is a Neoplasm of the endocrine system
Child terms with annotated genes: Pheochromocytoma (26); Paraganglioma (19); Pancreatic endocrine tumor (11); Carcinoid tumor (10)
